Organism: Schizosaccharomyces pombe
Source: Gene Ontology annotations
Aspect: biological process
Evidence codes: IBA biological aspect of ancestor; ISO sequence orthology; ISS sequence or structural similarity

Genes annotated directly (1):
- tco1 (RTA1-like protein): involved in, ISO

Genes annotated directly: involved in, ISS; IBA (4):
- dnf2 (phospholipid-transporting ATPase)
- neo1 (flippase Neo1)
- SPOM_SPAC4F10.16C (P-type ATPase)
- SPOM_SPBC887.12 (P-type ATPase)

Genes annotated directly: involved in, IBA (6):
ist2, mug89, ivn1, ppk22, ppk14, dnf1

Further genes annotated to more specific terms (3):
atg9, pls1, SPOM_SPAPB1A10.07C

GO term: phospholipid translocation
The movement of a phospholipid molecule from one leaflet of a membrane bilayer to the opposite leaflet.
Identifier: GO:0045332
Parent terms: is a phospholipid transport; is a lipid translocation
Child terms with annotated genes: plasma membrane phospholipid scrambling (4); aminophospholipid translocation (2)
